Organism: Homo sapiens
Source: miEAA, miRWalk GO mature

microRNAs (31):
hsa-miR-1-3p, hsa-miR-10a-5p, hsa-miR-1225-3p, hsa-miR-124-3p, hsa-miR-128-3p, hsa-miR-142-3p, hsa-miR-148b-3p, hsa-miR-149-5p, hsa-miR-16-5p, hsa-miR-21-5p, hsa-miR-26b-5p, hsa-miR-29c-3p, hsa-miR-30a-5p, hsa-miR-30c-5p, hsa-miR-30d-5p, hsa-miR-30e-5p, hsa-miR-324-3p, hsa-miR-330-5p, hsa-miR-335-5p, hsa-miR-34a-5p, hsa-miR-488-3p, hsa-miR-615-3p, hsa-miR-7-5p, hsa-miR-877-3p, hsa-miR-877-5p,
hsa-miR-9-5p, hsa-miR-92b-3p, hsa-miR-935, hsa-miR-96-5p, hsa-miR-98-5p, hsa-miR-99a-5p

microRNA set: GO0001664 g protein coupled receptor binding
